microRNA set: intracellular organelle (GO:0043229)
Species: Homo sapiens
Database: miEAA, GO Annotations indirect mature

microRNAs (128):
hsa-miR-101-5p hsa-miR-103a-2-5p hsa-miR-106b-5p hsa-miR-1179 hsa-miR-1185-5p hsa-miR-1224-5p hsa-miR-1238-5p hsa-miR-125b-5p hsa-miR-1292-3p hsa-miR-1303 hsa-miR-1324 hsa-miR-140-3p hsa-miR-142-5p hsa-miR-17-5p hsa-miR-1827 hsa-miR-188-3p hsa-miR-1910-3p hsa-miR-193b-3p hsa-miR-203a-3p hsa-miR-20a-5p hsa-miR-20b-3p hsa-miR-20b-5p hsa-miR-2114-5p hsa-miR-214-3p hsa-miR-224-3p
hsa-miR-298 hsa-miR-3120-3p hsa-miR-3137 hsa-miR-3174 hsa-miR-3190-3p hsa-miR-335-5p hsa-miR-340-5p hsa-miR-3605-5p hsa-miR-361-5p hsa-miR-3617-3p hsa-miR-3619-5p hsa-miR-3649 hsa-miR-3650 hsa-miR-3659 hsa-miR-3662 hsa-miR-3663-5p hsa-miR-3679-5p hsa-miR-3682-5p hsa-miR-374a-3p hsa-miR-375-3p hsa-miR-3915 hsa-miR-4252 hsa-miR-4291 hsa-miR-4299 hsa-miR-4321
hsa-miR-451b hsa-miR-4525 hsa-miR-4527 hsa-miR-4534 hsa-miR-4635 hsa-miR-4658 hsa-miR-4668-5p hsa-miR-4677-3p hsa-miR-4679 hsa-miR-4689 hsa-miR-4716-3p hsa-miR-4758-5p hsa-miR-4781-5p hsa-miR-4793-3p hsa-miR-4796-3p hsa-miR-4802-5p hsa-miR-485-3p hsa-miR-5000-5p hsa-miR-5007-5p hsa-miR-5009-3p hsa-miR-5010-5p hsa-miR-508-5p hsa-miR-510-3p hsa-miR-5193 hsa-miR-519d-3p
hsa-miR-522-3p hsa-miR-526b-5p hsa-miR-539-3p hsa-miR-542-3p hsa-miR-545-3p hsa-miR-548at-5p hsa-miR-548az-5p hsa-miR-548t-5p hsa-miR-554 hsa-miR-5588-3p hsa-miR-5590-3p hsa-miR-5590-5p hsa-miR-561-3p hsa-miR-562 hsa-miR-5690 hsa-miR-570-3p hsa-miR-574-5p hsa-miR-6079 hsa-miR-6503-5p hsa-miR-6511a-5p hsa-miR-6512-3p hsa-miR-660-3p hsa-miR-671-5p hsa-miR-6720-5p hsa-miR-6729-3p
hsa-miR-6746-5p hsa-miR-6753-3p hsa-miR-6771-5p hsa-miR-6790-5p hsa-miR-6791-3p hsa-miR-6794-5p hsa-miR-6828-5p hsa-miR-6829-3p hsa-miR-6849-3p hsa-miR-6858-5p hsa-miR-6867-5p hsa-miR-6881-3p hsa-miR-6894-5p hsa-miR-7107-3p hsa-miR-7109-3p hsa-miR-7154-3p hsa-miR-761 hsa-miR-765 hsa-miR-766-3p hsa-miR-766-5p hsa-miR-7703 hsa-miR-7977 hsa-miR-8069 hsa-miR-8082 hsa-miR-877-3p
hsa-miR-921 hsa-miR-922 hsa-miR-93-5p
